Gene set: GOBP_MITOCHONDRIAL_SMALL_RIBOSOMAL_SUBUNIT_ASSEMBLY
Species: Homo sapiens
Database: MSigDB 2026.2.Hs, GO biological process
Description: mitochondrial small ribosomal subunit assembly
Exact source: GO:0180026

Members (8):
TFB1M, METTL15, METTL17, ERAL1, RCC1L, RBFA, NOA1, MCAT
